PC(22:5(7Z,10Z,13Z,16Z,19Z)/20:5(5Z,8Z,11Z,14Z,17Z))
Homo sapiens, Harmonizome dataset HMDB Metabolites of Enzymes

Link: http://www.hmdb.ca/metabolites/HMDB08708
Set type: metabolite
Association: protein-metabolite associations by manual literature curation
Measurement: association by literature curation

Genes (77):
PEBP4, PLA2G4D, PCTP, PLA2G1B, ATP8B1, PTDSS1, APOA5, PLD3, PCYT1B, PLTP, LYPLA1, PLSCR2, ATP8B3, PLA2G6, PLD1, SGMS2, PLA2G5, PLA2G2F, LPCAT2, PLSCR1, PITPNM1, ABCB4, PLA2G4C, CLC, LPCAT1,
PLA2G2D, BDH1, PLA2G2E, LRAT, ATP10B, PLA2G4B, PLD2, PLA2G12A, LPCAT3, MOGAT2, PLA2G4F, PLSCR4, PITPNB, ATP10A, PITPNA, CEPT1, ATP8A1, PLSCR3, PLA2G2A, SCGB1A1, PLA2G4E, PLA2G12B, PLA2G10, PCYT1A, ATP8A2,
PEBP1, CHPT1, PLCD3, PNPLA6, PEMT, ATP11C, PLA2G2C, ATP11B, ATP8B2, ARFGAP1, PLA2G15, PLB1, PLSCR5, LCAT, ATP8B4, PITPNM3, PITPNM2, CHKA, ATP10D, ATP9A, PLA2G4A, PLD6, SGMS1, LYPLA2, PLD4,
ATP11A, PLA2G3
